Organism: Homo sapiens
Source: KEA3, ARCHS4.coexp library
Content: genes co-expressed with the kinase across public RNA-seq samples

Co-expressed genes (300):
PPFIA4, MTCL2, BSN, CDC42BPB, GNA11, NUMA1, ARHGAP32, GIT1, RAPGEFL1, KCNQ2, HIPK2, APBA1, MYH14, MAP1A, KIF3C, KCNJ9, ZC3H7B, CACNG7, HPCAL4, PIP4K2B, IQSEC2, MTSS2, PDXP, RIMS4, DYNLL2,
PIANP, ADAM11, TTBK1, CASZ1, VSTM2L, COBL, APBB1, SPTBN2, CTIF, SLC22A23, CPLX2, SCAF1, KALRN, ANKRD24, NDRG2, GDI1, PPFIA3, SLC25A23, SEPTIN3, NDRG4, FAM219A, CAMK2B, AGAP1, SNTA1, TUBB4A,
SEMA6C, PPP2R2C, FBXL19, MCF2L, NAPB, NEURL1, OLFM1, PRKCG, LYNX1, MAPT, MAPK8IP1, DNAJB2, BTBD2, GABRD, BRSK1, CHRM1, BRSK2, KCNA2, CLIP3, SHC2, PIP5K1C, HCN2, PSD, SLC6A17, KCNH3,
CHRNB2, MINK1, PACS2, SREBF2, SNPH, CELSR2, STX1B, NCDN, KIF1B, B4GALNT4, TCAP, PALM, SLC4A3, ADCY6, STMN3, CALM3, PITPNM3, HS6ST1, CEND1, RBFOX1, MAST2, SCAMP5, ARHGEF10L, MYO18A, LGI3,
CORO6, PRKAR1B, ABLIM2, DAB2IP, ADGRL1, CDK5R2, NFIX, CA11, ACTN2, ABCA2, PDZD4, LRTM2, PI4KA, CAMSAP3, MGAT3, CELSR3, MAPK8IP3, DIRAS1, NCOR2, PKD1P1, CELF3, KNDC1, MYH7, PKD1, EVI5L,
RAB6B, SYT7, NFASC, RPH3A, MYL3, UNC13A, CRTC1, APC2, NLGN2, PRRC2A, STXBP1, SV2A, GRIN1, DLG4, ELAVL3, SYP, FBXL16, SLC25A4, TNRC18, SULT4A1, KIF5A, B3GAT1, RAB3A, ARHGAP35, FAM131B,
CNTNAP1, FAM163B, ZNF358, DLGAP3, ATP2B2, JPH4, ZMIZ2, ATP1A2, SEPTIN5, DVL1, DUSP8, TPPP, ARHGEF4, FAM171A2, SMIM10L2A, AGAP2, PRRT2, LMTK3, ASPNAT, EEF1A2, SCN2B, ACAP3, NPIPA1, CHD5, FBRSL1,
PTPRS, CTXN1, SYNGR1, CEP170B, TMEM59L, ACO2, MAP4, LINGO1, HRH3, NCS1, TACC2, SPTBN4, THRA, ARHGAP33, KIFC2, VAMP2, KCNJ12, ADCY5, CPLX1, LRP3, TNK2, ABR, PACSIN1, PRR12, CDK18,
SCN1B, CASKIN1, PHF24, PTPN5, PNCK, GPR162, SYNGAP1, SRRM3, LDB3, OBSCN, NFE2L1, KIF1A, ATP13A2, PHYHIP, OBSL1, CHST1, GRIK5, FAIM2, ADGRB1, NGEF, RTN2, ATP2B3, SGSM2, MEGF8, CADM3,
ADGRB2, DDN, ATP9A, ATP1A3, MICAL3, PLXNB1, KCNJ4, PTPRF, RERE, CLSTN3, RIMS3, CLSTN1, SHANK1, KCNC1, SYN1, MGAT5B, DNM1, ZBTB47, CACNA1H, CKMT2, UNC5A, YWHAG, PRRC2B, GNAO1, MAP3K10,
KCNT1, PLEKHA6, PNMA8B, KIF5C, SLC8A2, NYAP1, LRRC4B, TMEM151B, PRR36, NISCH, SBF1, RAB11FIP3, SYNPO, RAP1GAP, AGAP3, SLC17A7, SNCB, MTURN, MPRIP, SPTAN1, KLC2, TOM1L2, NPTXR, FBXO41, JPH3,
RUNDC3A, NSMF, MAPK8IP2, ATP2A2, ARVCF, EPB41L1, LMTK1, ATN1, GABBR1, HECTD4, TEF, CTNND2, IQSEC3, NRXN2, APLP1, ADCY1, TNPO2, SYN2, SEZ6L2, SNAP91, DGKZ, SRCIN1, CAMK2A, MAPRE3, ARHGEF25

Kinase: WNK2 (WNK lysine deficient protein kinase 2)
